GO term: negative regulation of lysosome organization
Species: Canis lupus familiaris
Database: Gene Ontology annotations
Description: Any process that stops, prevents or reduces the frequency, rate or extent of lysosome organization.
Identifier: GO:1905672
Synonyms: down regulation of lysosome organisation; down regulation of lysosome organization; down-regulation of lysosome organisation; down-regulation of lysosome organization; downregulation of lysosome organisation; downregulation of lysosome organization
Parent terms: is a negative regulation of organelle organization; is a regulation of lysosome organization
Regulates: negatively regulates lysosome organization
Aspect: biological process
Evidence codes: IEA electronic annotation

Genes annotated directly (3):
- FLCN (folliculin): involved in, IEA
- FNIP1 (folliculin interacting protein 1): involved in, IEA
- MTOR (mechanistic target of rapamycin kinase): involved in, IEA
